# TG(20:4(5Z,8Z,11Z,14Z)/24:1(15Z)/20:4(8Z,11Z,14Z,17Z))

Organism: Homo sapiens
Source: Harmonizome dataset HMDB Metabolites of Enzymes
Set type: metabolite
Association: protein-metabolite associations by manual literature curation
Measurement: association by literature curation

Genes (34):
MOGAT3, DGAT1, APOA5, CPT2, PNLIP, CPT1B, MOGAT1, APOA4, APOB, LIPG, PNLIPRP1, P4HB, MOGAT2, CES1, APOE, PNPLA4, MGLL, CPT1A, LIPF, DGAT2, APOA1, APOC3, PNLIPRP2, LIPC, PNPLA3,
CEL, LIPE, CD36, LIPA, MTTP, PLB1, CETP, SLC27A1, LPL

Link: http://www.hmdb.ca/metabolites/HMDB54172
